Organism: Homo sapiens
Source: Harmonizome dataset COMPARTMENTS Text-mining Protein Localization Evidence Scores
Set type: cellular component
Association: protein-cellular component associations from automated text-mining of biomedical literature
Measurement: association by text-mining

Genes (58):
MRE11, RAD50, ATM, NBN, EXO1, MDC1, UBA2, H2AX, ATR, TOPBP1, RAD51, NABP2, CHEK1, BRCA1, RBBP8, RAD17, TP53, PRKDC, SPO11, TEX11, CUL5, RBX1, DNA2, SSBP2, ELF4,
EXOG, WRN, XRCC6, TOP1, LIG4, RPA2, SESN1, TP53BP1, ATMIN, HSPA14, RAD9A, AICDA, ATRIP, MTBP, STN1, RAD18, RECQL5, RAD52, CUL7, CDC25A, MED23, XRCC4, IARS1, UBE2V2, HUS1,
PCNA, BTG2, RPA3, SKP2, BRIP1, TERF2, SRSF1, MDM2

Gene list: mre11 complex
Trimeric protein complex that possesses endonuclease activity; involved in meiotic recombination, DNA repair and checkpoint signaling. In Saccharomyces cerevisiae, the complex comprises Mre11p, Rad50p, and Xrs2p; complexes identified in other species generally contain proteins orthologous to the Saccharomyces cerevisiae proteins. (Gene Ontology, GO_0030870)
